GO term: dermatan sulfate proteoglycan biosynthetic process
Species: Bos taurus
Database: Gene Ontology annotations
Description: The chemical reactions and pathways resulting in the formation of dermatan sulfate proteoglycans, which consist of a core protein linked to a dermatan sulfate glycosaminoglycan. The dermatan sulfate chain is composed of the repeating disaccharide unit beta-(1,4)-D-hexuronic acid-beta-(1,3)-N-acetyl-D-galactosamine. Tthe former can be a mixture of sulfated and nonsulfated D-glucuronic and L-iduronic acids, and the latter can be O-sulfated. Dermatan sulfate chains are covalently linked to serine/threonine residues (O-linked) of the core protein via a tetrasaccharide linker sequence (xylose-galactose-galactose-glucuronate).
Identifier: GO:0050651
Synonyms: chondroitin sulfate B proteoglycan biosynthesis; chondroitin sulfate B proteoglycan biosynthetic process; dermatan sulfate proteoglycan anabolism; dermatan sulfate proteoglycan biosynthesis; dermatan sulfate proteoglycan formation; dermatan sulfate proteoglycan synthesis
Parent terms: is a proteoglycan biosynthetic process; is a dermatan sulfate proteoglycan metabolic process; is a protein O-linked glycosylation via xylose
Aspect: biological process
Evidence codes: IEA electronic annotation

Genes annotated directly (3):
- B3GALT6 (beta-1,3-galactosyltransferase 6): involved in, IEA
- CHST12 (carbohydrate sulfotransferase 12): involved in, IEA
- UST (uronyl 2-sulfotransferase): involved in, IEA
